Organism: Mus musculus (genes given as human orthologs)
Source: Harmonizome dataset Allen Brain Atlas Adult Mouse Brain Tissue Gene Expression Profiles
Set type: tissue
Association: gene-tissue associations by differential expression of gene across tissues
Measurement: gene expression by in situ hybridization

High expression (910):
SEMA6C, OXT, RPS2, UCN3, DNAJB9, ADAM21, SCAP, GNS, SLC37A1, AFP, NEU2, ZIC4, ERN1, BANK1, OTP, CCNC, IPO9, CNN2, CD93, HM13, CFAP45, BTNL2, PYROXD2, ART5, ESR2,
PRELID1, TMED3, GLB1, MAMSTR, SLC13A5, RGS5, AASDHPPT, ACSM5, DHRS9, GLG1, SLC30A10, PRPF4, IL4R, MAK, CLCN5, BRF2, GPR50, RPN1, ATG5, PTGER1, GPAT3, GPR101, YY1, CANX, MICOS13,
ZNF407, ORMDL1, MAD1L1, GFI1, POLR1D, SIM1, PSPN, SRPK3, SPEF2, LIMK1, CLDN5, TENT5A, LY96, ERP29, CHAC1, NKAPD1, MARCHF7, ARHGAP27, TRA2B, KDELR2, CCT5, DYNLRB1, MOV10, NKTR, ULK3,
BTLA, SETDB1, AATF, TBCK, SIGLECL1, APOA5, SARAF, ADSS2, KRT8, PCDHA11, PUSL1, FIGN, RCN2, ZBTB26, ALG6, DNAH9, GOT1L1, EPHB3, CREB1, EFCAB9, COMMD8, DICER1, SNTB2, TLL2, LRRC15,
KIAA1328, RPL35, ANGPT1, CUTC, DIS3, CYYR1, THAP4, HUWE1, ATG2B, TM7SF3, NMUR2, NPHP3, MZF1, RDH14, PTPRH, TGIF2LX, CSPP1, ZSWIM2, FSCN2, RSBN1L, SLC7A1, KLHL36, LAMA4, SENP7, CDH16,
DNAH1, MAGEH1, DEFB116, GALNS, TMEM175, CTXN2, CDH1, PUS7, CAPRIN2, NTPCR, TLL1, LTO1, HMMR, LAPTM5, CLEC1B, IL27RA, DHX40, IGSF23, STX3, YBX2, ZCCHC18, ECT2, LGALS12, TAF4B, CCDC82,
ALDOB, PSMB11, RPL23, GRTP1, MBD6, SPCS2, ALX3, XBP1, ACAP1, AMHR2, DAPL1, TMX4, RABIF, AVP, ZNF519, CSF1, ARL4A, CR2, AIDA, SOX17, SLC35B1, CPA4, SPRYD7, SNX14, ALOX12,
PDCL3, YOD1, KCNK16, FUCA2, TMX1, SLC41A1, SETD5, PCSK1, CYP2J2, HNF4G, SLC29A3, OIT3, SRSF3, LSM12, CBLN4, AOAH, SLC26A1, ATOH1, FER1L5, ERCC3, PDXK, EXOC3, PDIA3, TARBP2, C14orf39,
IFNLR1, FRAT1, HSPA5, RRM1, CLIP2, ZNF25, SLC49A4, TMEM52, COX19, IL36R, DYNLT4, ATE1, BSCL2, F8, RSPH3, TNFRSF8, WTIP, GPLD1, GOLT1A, CYP21A2, ECE2, RPL4, POT1, GPX3, FAM20B,
SUFU, ANKRD1, MAN2C1, OR8H1, MAGOHB, ATP13A5, PPAN, PNMA5, HYOU1, MTERF3, FBXL2, CERS5, NAPEPLD, FOXD4, KCNA5, CRTC3, PRPF38A, PABPN1, HSP90B1, PSEN1, NLRC4, MANSC4, EXOSC6, SEC61B, DOP1A,
ARG2, TEX44, ACADSB, GALNT5, RBM14, ICAM1, GART, PGRMC1, ZNF280D, EED, NADK2, RPL19, FADS2, CASD1, QPCTL, SERINC4, EZH1, CSF3R, A1BG, ATXN7L3B, MAPK15, SEC61G, AMY2B, DDX55, SGMS1,
CFAP54, THSD7B, SPECC1L, TRO, TBC1D8B, ARHGAP4, NEURL3, PSMB4, FAM50A, MOSPD2, REST, C1orf54, TRMU, RER1, RPL10, PPP1R14C, MARCHF1, CFAP43, CLVS1, PDE6H, MRGPRE, ATAD5, TSPAN32, RPL31, CRH,
ACVRL1, OPRM1, ANKRD2, ADHFE1, ARVCF, PACC1, MAP2K3, TSR2, CUBN, KDM5A, TCEA3, ERG, HNRNPH3, GRAP, PAPSS1, GPR146, TRAPPC14, FASTKD1, ARSK, CASP6, ZDBF2, POPDC3, PDGFRA, ZC3H14, ACIN1,
KIAA0040, COG3, ARMCX1, TPO, N4BP2, BNC1, CEP112, GTF2H3, BIRC3, PTBP2, WSB1, CEBPA, PLPP7, SAR1A, SLC17A9, AHCY, CEP170, AGBL2, FLT3LG, FAM120C, TMEM176B, PLAC8L1, CD300LB, CCDC180, DEDD,
STARD3NL, FGFRL1, NOTCH4, FIGLA, MLST8, AGPAT1, POLR1H, PPWD1, TGDS, ASAH1, ACADVL, GNA12, PTPN11, NENF, UGT2B7, SOD1, USHBP1, SNAPC1, PEX12, GALR1, SLC6A19, SLC13A1, PROM1, LEFTY2, CLPP,
ZNF35, XIRP2, RPS15A, IQCB1, GABRG1, SAP18, MORF4L1, MFSD1, CLPSL2, AGBL3, CISH, ALDH3A1, CASP4, IFNE, ANKRD65, CBX7, ITGB1, GLYR1, SLC33A2, LOC728763, OTOS, HYPK, C14orf180, PSME1, SLC25A10,
BCL10, IGSF6, KLKB1, CHML, SURF4, PGRMC2, AKR7A2, HTT, CCL24, CPB2, CLEC12A, ABHD8, GLP1R, SFR1, GGN, ABCD1, CNGA4, MAJIN, ZMYND15, QNG1, A3GALT2, PLPPR1, RBBP6, GJD4, ATG4A,
MEMO1, RXFP2, MOSMO, BIRC2, COX18, SPATA24, DARS2, HCN3, SHC1, METTL25B, DTYMK, PNMT, C16orf95, RRP7A, RIMKLB, ELF1, BCL3, GPR139, RPS12, MDC1, ZMYM5, BLTP1, ATP1B4, SNX8, FKTN,
MAP1S, C1D, CFAP410, PRSS37, LTAP1, ASPM, GBX1, GLT6D1, TNPO1, PRMT1, USP51, EEF1D, CTDP1, FGR, TNFAIP3, PLA2R1, FTSJ3, LFNG, AP1G2, SNX33, PSMG1, ILK, NUP205, P2RY14, HIGD1B,
PSMD3, NAP1L3, CADM1, CCSER1, EBPL, ETNPPL, SZRD1, CBLC, LRIT2, GPR17, TBC1D32, TPMT, TIA1, PLCD3, GP1BB, MAP3K21, SNORC, KCTD10, POC1B, UBL4B, CHD1L, LRPAP1, SPINK5, C3AR1, EID2B,
EDNRA, ABRACL, TCP1, GUF1, CDH24, EPM2AIP1, TRHR, ERICH3, TMPO, ICA1L, RNF186, ADGRG1, REV3L, CXXC4, NCOA5, NONO, DPYS, GPX1, RPS11, BAHCC1, PARP4, CDC14B, NTSR2, PYGL, LMBR1,
IFT27, ASB15, ECI2, WT1, N4BP1, PRIM1, PPP6C, CLCA4, MC4R, BLOC1S2, CSPG4, PANX1, VTI1B, CALCR, TRIL, TMTC4, MESD, TM2D3, RDH12, GRIK1, TMEM164, PSMD14, NPB, ITIH3, GNAT1,
RPL30, PDZK1, KLHDC8B, MTX2, MFSD11, FCRLA, TCF3, KCNQ1, RPL14, PCSK1N, EEF1B2, FBXO10, UFL1, SRSF1, TAF9B, UBE2H, RAB9A, HESX1, CAPN6, PCDH18, RBM19, CST5, ATP13A4, MUC15, ASCL2,
UCP1, AS3MT, MMP20, ARFGEF3, NR0B2, SLC10A1, ZMYM3, FIS1, CACNG4, IGSF1, RXFP3, DMAC2L, PRR23A, TAS2R16, HCRT, RPL13, HNRNPH1, GRPR, TUBGCP5, CHAF1B, SLC38A11, BAIAP3, GPR3, ASNSD1, ATIC,
FXYD6, ZSCAN20, GNG2, ZSCAN21, ARHGEF40, IBA57, MRNIP, MFSD2A, MTIF3, ETFA, HAP1, SLC35F4, GABRG2, EPCAM, NRSN1, VAX1, RHOF, CAPS2, ZNF362, RPS19, FAM217B, MYCL, RAB39B, PGAP1, PTH1R,
PMCH, UBE2E3, KEAP1, PCDH17, PLEKHA3, GTF3C2, HOXA3, CD163, GABRG3, GNAI2, NNAT, NPEPPS, ALOX15, FHL1, ITPK1, CAMSAP1, TRABD, PRAP1, TMPRSS15, RAC3, ANAPC5, TMED1, FGF23, PIGV, TSLIG2,
USP22, HSPA13, RC3H1, COL15A1, SLC7A5, CPA3, KRABD3, GPRC5C, UQCC2, NAA35, TRAM1L1, AMT, MPZL1, SEC24D, KCNK7, RFXANK, ANKRD24, FBXO4, ANAPC4, LHFPL2, LSM2, METTL27, HTR2B, PTGES3L, RAB5C,
SFXN1, PRKACB, DNAI3, HOGA1, ENDOG, MBOAT7, NGB, DNAJC10, ADAM29, ZBTB5, KANSL3, IFIT1, DDX39A, OR7A17, FAM174C, ADPGK, EPHX3, SELP, SLC39A11, MMP12, MCM3, ITGA2B, B3GNT1, TXNDC17, TRIM45,
MRPS16, SOX11, PIK3IP1, ABAT, CNTNAP3, ERO1A, BPI, AKAP8, PLXDC2, TTC12, CLEC4M, TLR9, IK, MYOCD, ITGA10, B9D1, KLF4, TTLL8, RPL11, HPRT1, LONP1, NDUFA5, FCER2, ZFP57, PRC1,
PRKCH, CHKA, MR1, SH3BP5L, SLC8A3, SLF1, CD99L2, ALG5, TMEM106C, UBE2D3, RNPC3, ZFP64, ZNF593, SASH3, ZNF692, DNAH14, SPINT2, VSIR, BBX, SLC30A4, TJAP1, BMP4, TAFAZZIN, CCNO, LMAN1L,
TEX22, AWAT1, CERS4, MAGEL2, ZMYND19, FERMT2, CNOT9, IL10RB, TSLP, ITGA8, HMBS, ANKRD13D, CORO2A, MARCHF3, CIMAP2, RPSA, DNASE1L3, PCDHGA10, GPAA1, SPMAP2L, SLCO6A1, RPS3, TAS2R41, ZNF804B, PCNX3,
IL13RA2, FNDC9, EMC6, NALCN, RGS2, HORMAD1, DCAF7, CYTH2, SENP8, TRMT1, WDR1, C3orf18, RETREG1, SCG2, SRP72, GP2, UTP15, SENP6, TMEM222, UNC5C, TMEM41A, SNX4, AMIGO3, BMP10, LRRC72,
CSN2, SDHA, HOXB4, QTGAL, MRGPRD, EIF3I, CRISP2, OR1S1, EPO, TCF25, FGF4, SYCE1, RGCC, DDX24, COA3, PITHD1, OR3A3, SMTNL2, RNASE2, FAM53C, SOS2, TRPC5, ZNF569, SLC25A29, SART1,
IFT52, TLR2, C5orf34, MAST4, HIKESHI, TMOD3, ANKRD27, VAV1, EPHX2, AARSD1, OSBPL1A, CHRM5, VPREB3, MACROH2A1, GNL3L, SLX9, DYNC2H1, PPP2R5D, ZMYM4, C18ORF21, PPT1, LPP, ZNF565, FBN2, EFCAB5,
CHD8, PRRT4, PRR16, GP9, TRAF3IP2, TDRD1, HPF1, HACL2, NYNRIN, FCGR2B, DAP, KIRREL2, SPMIP9, CACFD1, RPS8, CHRNA2, NUB1, DDX50, ASIC3, C19orf44, DLK1, AKNA, TM4SF20, GPR55, VSIG10L,
TACR2, LRRC36, ALDH1A3, GABRQ, SGSM1, ZNF267, DZIP3, COL4A1, MORN4, SSH3, DDHD1, GYS2, CD200, CPSF7, CALHM5, PLD3, POU3F4, NUDCD1, ZNF423, CYP1A1, RPS10, CAPZA3, SOX12, PCDHA10, SPG7,
HPN, TYMS, SRMS, AGRN, ZNF408, CYC1, ARHGEF26, GKAP1, LGALS8, ADAMTS10

Low expression (675):
SPIC, OSR1, NLRP12, ARL6IP6, ACTL7A, MAMDC2, KLHL41, OAZ3, DRC9, POLR2H, KLHL6, CYP2C8, ARMC3, TAS2R14, NAPRT, RBIS, HMGCL, MLXIP, MARCHF10, BRI3, RBM46, INTS6L, PRXL2C, ZNF22, SERTAD3,
STAB2, CLEC12B, MRO, ACTRT2, CYB5D2, PRKD2, GPR18, GNA13, ERF, ZBTB11, TMEM37, CFAP251, RAB11B, ADAMTSL5, IER5, MKNK2, UBE2B, ENO3, ERICH6B, LRRC56, PTER, FKBP7, CANT1, RNF182, MFSD8,
CLN8, LACTB, FPR2, TMEM60, CFL1, ERI2, CCDC174, TNNI2, XPOT, CCDC93, TAF2, SAXO4, FANCA, LRRK1, SIAH2, ACOT1, HSPB1, TBC1D22A, ATG14, POLR1F, POP1, MTPAP, ITPKA, USB1, ABCA6,
RNF144B, GPR150, FHIP1A, SIGMAR1, REN, JAKMIP2, APOBEC2, SEMA3E, IKZF5, FAM111A, TMEM42, MAGEA10, ATP6V1G3, IGFBP6, PXMP4, GBGT1, CTBS, TTLL6, PDZD8, MMP2, NTNG2, ACTC1, ECM1, PIBF1, CBY2,
MUTYH, A4GNT, SLC22A25, GNB5, AUNIP, LYSET, TIPRL, ZNF613, TMEM253, PLSCR5, OLIG2, B4GALNT3, RABEP2, SLC7A2, SPATA3, MAX, EIF3K, ZNF710, ICAM4, MARK2, PGAP3, ZNF316, EQTN, ZNF469, VNN1,
MZT1, UBIAD1, PLIN3, SNX17, COQ8A, SPATA18, OCSTAMP, CDX4, AMZ1, ZNF526, PDLIM4, SLC41A2, RIPK1, RXFP4, CHD9, PHLDA2, KRT36, UEVLD, TFDP2, RBPJL, C6orf163, SYNDIG1L, PABPC1L, GGT6, FAF1,
SPTY2D1, ITGB4, SPDL1, PDZK1IP1, TBP, HOATZ, UPK1B, ZBTB18, ARHGAP15, EPPK1, EFL1, ZBTB43, ACBD6, FSIP1, ZC3H4, AIRE, SMCR8, TASL, CPA2, RAB23, PTAFR, SLC25A37, KRT76, ANKRD33B, SESN2,
FBXL14, RANBP6, SNAI3, GXYLT2, C16orf86, KLC3, SYAP1, BACC1, PSENEN, RRP1B, DLGAP2, F2RL3, HSD17B1, ST8SIA5, CELA2A, MRC2, PTCHD4, CD2, ARAP3, APOA4, SKI, PLEKHO1, CCR7, SYTL1, PLPP6,
ZFTRAF1, KCNAB3, RAMAC, PTPMT1, MIEF1, EXOC2, TBR1, TPX2, TEP1, NDUFV1, INSC, HYAL2, LRBA, E2F4, TIRAP, ORC1, DOK4, C8orf58, USH1C, GCDH, MAN2A2, DHPS, AOPEP, UBR7, ZNF672,
MAP3K13, RCOR1, SEC14L4, TRAF3, STMND1, FAM219B, MYOC, GML, TBX19, RBPJ, CLIP1, ACTG2, CRISPLD2, NOL8, B3GNT4, RANBP3, ABCD2, DNA2, RECQL, TEX46, HOXD1, UBAP1, LAMTOR3, LALBA, BAZ1A,
ABLIM2, ABCC1, ACTA1, PRR14L, DEPDC1, METTL14, DDX19A, HOXB5, TAAR2, MYO6, SLC7A6OS, FAM228B, VAMP8, TRIM47, TRIAP1, HOXB9, SCFD2, GLRX3, NUDT17, BOP1, GPR143, FILIP1L, ADCY9, SMAD3, LCP2,
AP5Z1, GTPBP10, MCM5, ORC6, CDC37, SLITRK5, TIMM21, SOCS4, THEM6, ANKLE1, TUSC1, AK9, RASA3, CPD, STX19, ARFRP1, NPR3, CCNG2, SNF8, WDR70, AHNAK2, RNF19A, FBXO27, MSH3, ARHGAP30,
TNNI3K, TMEM69, RNF181, SFTPD, EPG5, ZDHHC8, SF3B5, NR6A1, RAB6B, LAMA5, OTUD6B, GARIN5B, TRAF2, EFCAB7, LRRC61, MEIOC, BLNK, C19orf67, PEX26, F13B, INSM2, STX6, POLR3G, SCX, ASPRV1,
B3GNT3, ENTPD7, HS6ST1, OR6B1, THOP1, PABPC1, CFAP91, WRAP53, STAT5A, PSMB10, HNRNPH2, RTF2, VTI1A, EHMT2, CSRNP1, C9orf50, ULK4, DAZAP2, CRTAM, HPD, MANEA, NUMB, CACNA1S, MYO5B, LOC101928761,
EIF5B, POFUT1, TOMM70, FLT4, CLMB, TDRP, ADAM11, ZIK1, PLK1, DCP2, IPPK, SNX7, TMEM97, RBBP8, DFFA, CPS1, PPP4R3B, TOMM34, POU2F3, PRAM1, FCSK, DUSP28, RPA3, EXOC6B, ABHD17A,
ATP5MF-PTCD1, SHB, KIAA1614, GTF2E2, ECRG4, SOFU1, SLC4A10, ASGR1, FAABTP, NR1I3, DEF6, PRM3, NDUFA1, PLA2G4B, SLCO5A1, ARHGAP10, PFN3, TRMO, C1QBP, MUSTN1, CHAD, COL8A1, LRRN4, WDR44, PDGFB,
HSPB6, TGFBR3, ZDHHC3, SP7, BRAF, CHCHD7, SLC37A4, NRG3, URB1, PIN4, DPM2, MRE11, SLC36A3, CALN1, OVOS2P, SPRY3, PORCN, TATDN1, CEP76, TFIP11, CCL13, RBM28, HSD3B2, DPP7, LRIT1,
GDNF, LPAR2, LDLRAP1, NPL, PINX1, MINDY2, CLEC4F, RNMT, RUNDC1, PYCR1, CD226, MTHFD1L, SLC25A21, FOXRED2, MCU, GINS3, CFAP298, IRF2, DLX5, BRPF1, NR4A1, SLC25A53, SLC7A14, LCN12, C3orf62,
FNBP4, IL11RA, KDM7A, BCL2L15, TSGA10, YEATS4, STAC, PHF10, CDC42BPB, SAP30BP, SRPK1, CKM, DIRAS2, NPM2, CCDC157, TTC23, SLC13A4, ZWILCH, WDR73, HSPBAP1, CCDC12, AADACL4, MICAL2, PFKFB1, TMEM170A,
MPP7, SUGT1, TNFSF12, ACTR6, TRMT61A, MRPS6, ANKH, TMEM140, SERPINA10, CFAP70, PRADC1, SSC4D, TRIM33, MAB21L3, COQ6, UQCRQ, PGAP6, UBQLN3, MAN2A1, C9orf43, PTPRE, PRICKLE3, CRYGD, RBAK, STAP2,
HORMAD2, AQP11, CYREN, ASCC1, INSYN1, GFRA4, ACOX2, HNF1B, CCDC14, NFKBID, KLHL27, ZBTB38, TCEAL5, C12orf56, CSGALNACT1, TOB2, PSRC1, CUL9, HAPLN1, BNIP1, C15orf61, NCOA2, GP1BA, LRRC39, HYKK,
RARA, TMEM116, RNF4, MRPL24, PROS1, CACTIN, HFE, FBXO2, RPF1, MCCC1, JARID2, TNFSF4, TSFM, MRPL11, ADRB2, TMED7, GPAM, BOLA3, ENPP2, ARAP2, DBP, TMEM177, CCNI, KCNA1, CYGB,
JSRP1, PSPH, ARID4B, WDR19, THOC7, FGL2, WASF3, TGFBR2, ZAR1, SUZ12, R3HCC1L, NLRP6, PHLDB1, RABGEF1, RAB19, PYROXD1, UTS2R, KCNG4, SFTPA1, MTHFD1, SLC19A3, CD40LG, F9, RAP1GAP2, UNC50,
KATNIP, TAS2R38, SLC30A8, MGST3, COMMD2, NIPBL, WDR18, SKIC3, C1orf159, RRP36, GAL3ST4, CABLES2, SEPTIN12, ACOT4, KANK4, RASSF3, CHIT1, FBXO31, SEPTIN6, CCDC102A, ZNF296, BARX1, ZC3HAV1, RCOR2, GJB1,
LGI2, TWIST1, MRPL33, STX8, KCNA3, KCNA2, UBE2G1, DDX20, CD200R1, MOCOS, PAQR9, CCDC85B, PP2D1, TTC9, FBXW9, SCRT1, SELENOT, IL33, RTL4, EGR2, SMG8, SACK1F, ARC, HAUS7, TMED5,
MYBL2, PIP4K2A, FFAR3, BRI3BP, S100A3, SKIC2, LRRC14B, APAF1, ANKRD33, KLHL2, S100A14, ELL, WARS2, GPR183, PLEKHO2, RNASE1, FUT1, EMILIN3, CLVS2, TMEM230, NFAT5, PTPN22, KCNC3, KCNK6, DLGAP4,
LRRC20, SLC26A9, MON1A, RBM26, PI16, LTB, MLXIPL, GAPDHS, ESF1, SCN4B, ZNF420, ALG1, KLHL31, AP3S1, DPPA5, MRPL41, OTC, BCKDHB, ZIC2, INAVA, LKAAEAR1, TMPRSS5, UPK2, MICU1, NAPSA

Set: Paraventricular hypothalamic nucleus, magnocellular division, posterior magnocellular part
